Organism: Mus musculus
Source: PathWhiz, Enrichment Map gene sets
Note: members projected from human orthologs

Genes (5):
Eno1b, Hk2, Gpi1, Pkm, Pfkp

Pathway: Glycolysis
Identifier: PW088465
